abnormal facial nerve morphology
Mus musculus (genes given as human orthologs), Harmonizome dataset MPO Gene-Phenotype Associations

any structural anomaly of the sensory and motor nerve that supplies the muscles of facial expression and the expression and taste at the anterior two-thirds of the tongue; principal branches are the superficial opthalmic, buccal, palatine and hyomandibular (Mammalian Phenotype Ontology, MP_0001071)

Link: http://www.informatics.jax.org/searches/Phat.cgi?id=MP:0001071
Set type: phenotype
Association: gene-phenotype associations from phenotyping studies of knockout mice
Measurement: association by various assays depending on phenotype

Genes (26):
ARHGAP35 CDK5 DLX1 DLX2 EDNRA EGR2 ERBB4 EYA1 GDF15 GRB2 HOXA1 HOXA2 HOXB1 HOXB2 MYH10 NEUROG2 NRP1 OTULIN PHOX2A PHOX2B PLXNA4 SIX1 SLC5A3 TBCE TBX1
TFAP2A
